Organism: Homo sapiens
Source: ChEA3 tissue library, urinary
Content: genes co-expressed with the factor in samples of this tissue

Co-expressed genes (300):
IGHV3-62, IGKV3OR22-2, IGHV1OR15-2, IGHV3-71, IGHJ1, TRAJ19, IGKV2D-29, IGHV3-64, IGLV3-9, RP11-1166P10.8, PRRX1, IGKV3D-31, TRAJ12, IGHV3-30, TRAJ23, EPYC, PTGDR, LDHAL6DP, AC233755.2, TRAJ9, TRAJ29, SFRP2, CH17-60O17.5, SFRP4, VGLL3,
IGF1, CH17-60O17.7, PSMC1P6, KATNBL1P5, TRAJ56, TRAJ7, IGHV4-55, IGKV6-21, RP11-452D12.1, TRAJ44, TRAJ22, IGHD2-2, SULF1, TRBJ1-2, TRAJ14, PLIN1, CTD-2007N20.1, TRAJ10, CH17-224D4.1, FHL5, RGS22, TRAJ52, IGHV3-48, RP11-117N2.2, TRAJ45,
RP11-248J23.7, IGHV3-20, IGHV5-51, DASS-397D15.5, TRBV5-2, IGKV1OR2-118, IGKV1-27, RPS3AP32, TRAJ5, THBS4, IGHV3-33, SERPINF1, FNDC1, IGHV3-72, IGLV1-44, TVP23CP1, CCDC102B, RP11-81B10.2, IGKJ5, ATP5MC2P3, TRAJ48, TRAJ33, IGHV1OR15-9, MTCO2P33, TATDN1P1,
RP11-115C21.4, IGKV1-17, TRAJ40, ABCD2, COL10A1, DOCK11, IGKV1D-39, IGHJ2, PZP, TRBV12-2, IGHG1, IGLV3-10, IGHV3-75, TRAJ42, IGKC, IGLV6-57, TRBV1, RP11-737O24.3, TRAJ16, IGHV1-46, IGHV3-21, AC233755.1, ARMC2, IGKV2-23, IGKV2-28,
ALX4, TRAJ26, RP11-142C4.5, MTATP6P23, EBF3, COMP, IGHV1-18, IGHV1-24, HMGB3P16, RP11-1110J8.1, DPPA5P1, CYP7B1, IGLV1-47, STEAP4, IGKV1-5, ALDH1L2, ENPP1, DDR2, THEMIS, MRPS31P2, RP13-93L13.1, IGHV3-11, CTC-327F10.1, IGHV2-70, TRAJ31,
VN1R2, AC013264.1, TRAJ11, GABRD, IGHJ5, IGHV4-39, RPS17P13, RP11-597M17.2, IGHV1OR16-4, IGLC2, LINGO1, TRAJ6, DDX10P1, FAP, GSTM3P1, IGHV3-63, ALDH7A1P2, OFD1P4Y, CILP, C11orf65, RP11-686D22.10, AC141272.1, PDLIM3, LL22NC03-24A12.8, AC023283.1,
BRSK2, NRN1, PRKCB, AGTPBP1, MED28P6, TRBJ2-5, FBXL3, IGLV1-51, RP11-277I20.2, VAX1, RP11-449D8.3, ARHGEF6, SERTM1, RP11-403N16.5, AC074290.1, RP11-497H16.5, GPR141, VN1R53P, RP11-188P8.3, RP11-16E23.4, SRBD1, NEFLP1, KIF25, NPM1P11, IGLV2-8,
AC009947.2, ZNF449, HOXD13, IGKV1OR1-1, CILP2, TRAV14DV4, IGHV3-35, SMOC1, WDR70, GTF3AP5, IGLV2-5, IGKV1-33, TARS3, JAKMIP1, OMD, SPON1, GSC, ZEB1, IGHVII-33-1, FGF7, NKX2-2, CTD-2319I12.10, TRDMT1, SCG2, POU3F2,
TRAJ3, OLFML2B, IGHV4-4, IGLC1, AC009950.1, RP11-56H7.2, ABCA10, ZNF484, PLXNC1, TRDV1, SLCO5A1, PLXDC2, CCDC7, CRHR1, SCFD1, LHX8, OR10AA1P, AGK, CTB-56J15.1, CDH11, ANKRD36BP2, MINDY3, TRAJ8, DIRAS1, STK17B,
TBC1D15, TMEM65, REEP1, CSPG5, TRAJ47, HMCN1, PAX7, IGKV1-9, RP11-81A1.8, SHISA7, DIAPH2, UBE2V1P11, IGKV1D-37, KRTAP4-5, RP11-294C11.5, IGHG3, ARHGAP20, ARHGDIG, EVX2, SERF1AP1, IGKV1D-35, ACTN2, NEUROG2, AKAP7, IGHG2,
TMEM14EP, SLC2A7, SLFN11, RNF138, CFH, HAPLN2, SYNPO2, RGPD8, SSMEM1, RFC1, TASOR, UGT3A2, RP11-251G23.2, MYOM2, EPS15, CALCB, RP11-369K16.1, ERLIN2, AL513412.1, FTLP12, KLRC4, PCDH8, KRTAP10-13P, RP5-1052I5.2, RP11-726G23.2,
AC005040.3, LCA5, CNTRL, IGKV1-12, BDP1, LRRC15, IGHV1-2, OR4E1, DCLRE1A, IGHV3OR16-15, IGHV4-28, ATP11C, FAM13C, EEF2, SNCB, RP13-565O16.2, DTHD1, REEP2, PAX3, OR4E2, AHRR, RP11-382B18.6, CH17-262H11.1, CRYGD, CDC25A

Transcription factor: FIGLA (folliculogenesis specific bHLH transcription factor)
